Organism: Mus musculus
Source: Gene Ontology annotations
Aspect: biological process
Evidence codes: ISO sequence orthology

Genes annotated directly (3):
- Ptger3 (prostaglandin E receptor 3 (subtype EP3)): involved in, ISO
- Ptger4 (prostaglandin E receptor 4 (subtype EP4)): involved in, ISO
- Kcnma1 (potassium large conductance calcium-activated channel, subfamily M, alpha member 1): involved in, ISO

GO term: negative regulation of small intestine smooth muscle contraction
Any process that stops, prevents or reduces the frequency, rate or extent of small intestine smooth muscle contraction.
Identifier: GO:1904348
Synonyms: down regulation of small intestine smooth muscle contraction; down-regulation of small intestine smooth muscle contraction; downregulation of small intestine smooth muscle contraction
Parent terms: is a negative regulation of gastro-intestinal system smooth muscle contraction; is a regulation of small intestine smooth muscle contraction
Regulates: negatively regulates small intestine smooth muscle contraction
